chemical compound accumulation: abnormal (phosphatidyl-L-serine)
Saccharomyces cerevisiae S288C, Saccharomyces Genome Database phenotype annotations

Parent terms: is a chemical compound accumulation: abnormal

Genes whose perturbation gives this phenotype (3):
- CHO1 (CDP-diacylglycerol-serine O-phosphatidyltransferase): null, classical genetics, phosphatidylserine is largely cytoplasmic in the null mutant vs wt cells where it localized exclusiv PMID:36517018
- RCY1 (Rcy1p): null, classical genetics, ~90% of null cells contain phosphatidylserine that co-localizes with Snc1p at intracellular puncta i PMID:36517018
- VPS52 (Vps52p): null, classical genetics, ~24% of null cells contain phosphatidylserine (PS) that localizes to intracellular puncta where Snc1 PMID:36517018
